EEC syndrome
Caenorhabditis elegans, Alliance of Genome Resources disease annotations

A syndrome characterized by ectrodactyly, ectodermal dysplasia, and orofacial clefts (cleft lip-palate).

Identifier: DOID:0060782
Synonyms: cleft lip-cleft palate-lobster claw deformity syndrome; ectrodactyly-cleft lip/palate syndrome; ectrodactyly, ectodermal dysplasia, and cleft lip-palate syndrome; ectrodactyly-ectodermal dysplasia-clefting (EEC) syndrome; ectrodactyly-ectodermal dysplasia-clefting syndrome; Rudiger syndrome 1
Parent terms: is a autosomal dominant disease; is a ectodermal dysplasia; is a syndrome; is a cleft palate; is a cleft lip
Evidence codes: IEA electronic annotation

Associated genes (1):
- spv-1 (F-BAR domain-containing protein;Spermathecal Physiology Variant): implicated via orthology, IEA based on Arhgap29 (Mmu)
